peripheral vascular disease
Homo sapiens, Harmonizome dataset DISEASES Experimental Gene-Disease Association Evidence Scores

A vascular disease that is characterized by obstruction of larger arteries not within the coronary, aortic arch vasculature, or brain. (Human Disease Ontology, DOID_341)

Set type: disease
Association: gene-disease associations by integrating evidence from experimental studies
Measurement: genetic association by data aggregation from genome-wide association and other genetic association studies

Genes (127):
FGG, FGA, SLC17A3, SELP, APOC1, ABO, CCND3, FGB, KCNV2, PROCR, PLRG1, FAM234A, MTHFR, MMP3, PLA2G7, ICAM1, CIMAP1B, ZFPM2, NPRL3, STXBP5, PHACTR1, BLK, TFR2, HK1, SYCE2,
RCL1, PRKCE, SH2B3, TFRC, PDGFD, CELSR2, PLG, MARCHF8, LPA, OR10Z1, THRB, HBS1L, PSRC1, PRKAG2, G6PD, IKZF1, FBXO7, RTCB, RBM38, BCL11A, TMPRSS6, CARINH, DCHS2, CHURC1, MAX,
ITPKC, CCND2, IL6R, MS4A4E, LDLR, ACOXL, RASA2, HLA-DOB, KITLG, SYK, LIPC, FCGR2A, RAB37, CD300LF, NUDT19, NKX2-3, CBS, HEYL, NRG4, MIA, TRIM58, PCCB, ATP5PO, UBE2L3, SMOC1,
HFE, DENND4A, CACNA1C, VMP1, SLC22A3, CPS1, OR51V1, MYB, PTPRC, NLRP3, CCDC162P, SCARB1, CETP, NUP205, CENPU, ZPR1, CD40, SLC17A1, LPAL2, COL4A1, APOB, TECRL, SLC24A3, ABI2, RAPH1,
MED30, COL4A2, BARHL2, DAB1, SLC22A4, AP3B2, NAALADL2, WDFY4, PELI1, ZFHX3, NOX5, PCSK2, RNF213, CDK14, SHLD1, LPAR3, GCKR, DNAH5, RNF157, NUMB, BTBD1, IGHV2-70, UTP20, ADAMTS7, MRPS22,
PPM1L, PPARGC1A
